Ailuropoda melanoleuca: curated Gene Ontology annotations (part 3 of 4)
Source: UniProt-GOA
Evidence codes: ISS sequence or structural similarity

negative regulation of smooth muscle cell proliferation (biological process, GO:0048662)
- APOD: involved in, ISS

negative regulation of smooth muscle cell-matrix adhesion (biological process, GO:2000098)
- APOD: involved in, ISS

negative regulation of stress fiber assembly (biological process, GO:0051497)
- TACSTD2: involved in, ISS

negative regulation of substrate adhesion-dependent cell spreading (biological process, GO:1900025)
- TACSTD2: involved in, ISS

negative regulation of synapse maturation (biological process, GO:2000297)
- ARHGEF15: involved in, ISS

negative regulation of transcription by RNA polymerase II (biological process, GO:0000122)
- MED1: involved in, ISS
- FNIP2: involved in, ISS
- TFAP2B: involved in, ISS
- FLCN: involved in, ISS
- FNIP1: involved in, ISS

negative regulation of tumor necrosis factor production (biological process, GO:0032720)
- GAS6: involved in, ISS

negative regulation of tumor necrosis factor-mediated signaling pathway (biological process, GO:0010804)
- GAS6: involved in, ISS

negative regulation of type II interferon production (biological process, GO:0032689)
- GAS6: involved in, ISS

negative regulation of ubiquitin protein ligase activity (biological process, GO:1904667)
- USP44: involved in, ISS

negative regulation of vascular permeability (biological process, GO:0043116)
- RAMP2: involved in, ISS

neural crest cell differentiation (biological process, GO:0014033)
- HTR2B: involved in, ISS

neural crest cell migration (biological process, GO:0001755)
- HTR2B: involved in, ISS

neuroendocrine cell differentiation (biological process, GO:0061101)
- WNT11: involved in, ISS

neurogenesis (biological process, GO:0022008)
- RITA1: involved in, ISS
- SPOCK1: involved in, ISS

neuron migration (biological process, GO:0001764)
- SPOCK1: involved in, ISS

neuron projection development (biological process, GO:0031175)
- PTPRM: involved in, ISS

neuropeptide catabolic process (biological process, GO:0010813)
- CTSH: involved in, ISS

neutrophil activation (biological process, GO:0042119)
- IL15: involved in, ISS

neutrophil chemotaxis (biological process, GO:0030593)
- LOC100469295: involved in, ISS

nuclear receptor-mediated steroid hormone signaling pathway (biological process, GO:0030518)
- MED1: involved in, ISS

nucleosome assembly (biological process, GO:0006334)
- HMGB2: involved in, ISS

nucleotide-excision repair (biological process, GO:0006289)
- FAN1: involved in, ISS

odontogenesis (biological process, GO:0042476)
- INHBA: involved in, ISS

organ induction (biological process, GO:0001759)
- SIX1: involved in, ISS

ossification (biological process, GO:0001503)
- ATP6V1B1: involved in, ISS

osteoblast differentiation (biological process, GO:0001649)
- LOC100469295: involved in, ISS
- FIGNL1: involved in, ISS

osteoblast proliferation (biological process, GO:0033687)
- FIGNL1: involved in, ISS

ovarian follicle development (biological process, GO:0001541)
- INHBA: involved in, ISS

ovulation (biological process, GO:0030728)
- HPGD: involved in, ISS

oxidative stress-induced premature senescence (biological process, GO:0090403)
- PLA2R1: involved in, ISS

pancreatic A cell differentiation (biological process, GO:0003310)
- RFX6: involved in, ISS

pancreatic D cell differentiation (biological process, GO:0003311)
- RFX6: involved in, ISS

pancreatic epsilon cell differentiation (biological process, GO:0090104)
- RFX6: involved in, ISS

paracrine signaling (biological process, GO:0038001)
- CD34: involved in, ISS

parturition (biological process, GO:0007567)
- HPGD: involved in, ISS

pattern specification process (biological process, GO:0007389)
- SIX1: involved in, ISS

peripheral nervous system axon regeneration (biological process, GO:0014012)
- APOD: involved in, ISS

phagocytosis (biological process, GO:0006909)
- GAS6: involved in, ISS

phagocytosis, engulfment (biological process, GO:0006911)
- AIF1: involved in, ISS

phosphate-containing compound metabolic process (biological process, GO:0006796)
- TGFB1: involved in, ISS

phosphatidylinositol biosynthetic process (biological process, GO:0006661)
- PLCG2: involved in, ISS
- CDS1: involved in, ISS

phospholipase C-activating serotonin receptor signaling pathway (biological process, GO:0007208)
- HTR2B: involved in, ISS

photoreceptor cell outer segment organization (biological process, GO:0035845)
- AHI1: involved in, ISS

phototransduction, visible light (biological process, GO:0007603)
- CHRM1: involved in, ISS (occurs in pinealocyte)
- GNA11: involved in, ISS (occurs in pinealocyte)

pilomotor reflex (biological process, GO:0097195)
- HPN: involved in, ISS

podocyte development (biological process, GO:0072015)
- MAGI2: involved in, ISS

podocyte differentiation (biological process, GO:0072112)
- PTPRO: involved in, ISS

positive regulation of ATP-dependent activity (biological process, GO:0032781)
- TNNT2: involved in, ISS

positive regulation of B cell apoptotic process (biological process, GO:0002904)
- FNIP1: involved in, ISS

positive regulation of BMP signaling pathway (biological process, GO:0030513)
- SULF1: involved in, ISS

positive regulation of CD8-positive, alpha-beta cytotoxic T cell extravasation (biological process, GO:2000454)
- FADD: involved in, ISS

positive regulation of D-glucose import across plasma membrane (biological process, GO:0046326)
- IGF1: involved in, ISS

positive regulation of DNA damage response, signal transduction by p53 class mediator (biological process, GO:0043517)
- PLA2R1: involved in, ISS

positive regulation of DNA-templated transcription (biological process, GO:0045893)
- MLLT11: involved in, ISS
- PPARGC1A: involved in, ISS
- TGFBR1: involved in, ISS
- TGFB3: involved in, ISS
- WNT11: involved in, ISS
- RFX6: involved in, ISS
- CAPN3: involved in, ISS
- SIX1: involved in, ISS

positive regulation of ERK1 and ERK2 cascade (biological process, GO:0070374)
- LOC100469295: involved in, ISS
- F2RL1: involved in, ISS
- HTR2B: involved in, ISS
- CHI3L1: involved in, ISS

positive regulation of G1/S transition of mitotic cell cycle (biological process, GO:1900087)
- AIF1: involved in, ISS

positive regulation of GTPase activity (biological process, GO:0043547)
- TBC1D2: involved in, ISS

positive regulation of MAPK cascade (biological process, GO:0043410)
- IGF1: involved in, ISS

positive regulation of Rho protein signal transduction (biological process, GO:0035025)
- F2RL1: involved in, ISS

positive regulation of SMAD protein signal transduction (biological process, GO:0060391)
- TGFB2: involved in, ISS
- TGFB1: involved in, ISS

positive regulation of T cell mediated cytotoxicity (biological process, GO:0001916)
- FADD: involved in, ISS

positive regulation of T cell migration (biological process, GO:2000406)
- AIF1: involved in, ISS

positive regulation of T cell proliferation (biological process, GO:0042102)
- AIF1: involved in, ISS

positive regulation of TOR signaling (biological process, GO:0032008)
- GAS6: involved in, ISS
- FLCN: involved in, ISS

positive regulation of TORC1 signaling (biological process, GO:1904263)
- KLHL22: involved in, ISS
- FNIP2: involved in, ISS

positive regulation of Wnt signaling pathway (biological process, GO:0030177)
- SULF1: involved in, ISS

positive regulation of activated T cell proliferation (biological process, GO:0042104)
- FADD: involved in, ISS

positive regulation of adaptive immune response (biological process, GO:0002821)
- FADD: involved in, ISS

positive regulation of adenosine receptor signaling pathway (biological process, GO:0060168)
- ACP3: involved in, ISS

positive regulation of angiogenesis (biological process, GO:0045766)
- CD34: involved in, ISS
- RAMP2: involved in, ISS
- CHI3L1: involved in, ISS

positive regulation of apoptotic process (biological process, GO:0043065)
- MLLT11: involved in, ISS
- BAX: involved in, ISS
- FLCN: involved in, ISS

positive regulation of arachidonate secretion (biological process, GO:0090238)
- PLA2R1: involved in, ISS

positive regulation of autophagy (biological process, GO:0010508)
- IFNG: involved in, ISS
- RNF152: involved in, ISS

positive regulation of blood vessel endothelial cell migration (biological process, GO:0043536)
- TGFB1: involved in, ISS

positive regulation of branching involved in ureteric bud morphogenesis (biological process, GO:0090190)
- SIX1: involved in, ISS

positive regulation of calcium ion transport (biological process, GO:0051928)
- LOC100469295: involved in, ISS

positive regulation of calcium-mediated signaling (biological process, GO:0050850)
- LOC100469295: involved in, ISS

positive regulation of canonical NF-kappaB signal transduction (biological process, GO:0043123)
- HTR2B: involved in, ISS

positive regulation of canonical Wnt signaling pathway (biological process, GO:0090263)
- RNF146: involved in, ISS

positive regulation of cardioblast differentiation (biological process, GO:0051891)
- TGFB2: involved in, ISS

positive regulation of cartilage development (biological process, GO:0061036)
- BMPR1B: involved in, ISS
- BMPR2: involved in, ISS

positive regulation of cell adhesion (biological process, GO:0045785)
- TFE3: involved in, ISS

positive regulation of cell adhesion mediated by integrin (biological process, GO:0033630)
- TGFB2: involved in, ISS

positive regulation of cell division (biological process, GO:0051781)
- HTR2B: involved in, ISS

positive regulation of cell growth (biological process, GO:0030307)
- KLHL22: involved in, ISS
- HPN: involved in, ISS
- BRAT1: involved in, ISS

positive regulation of cell migration (biological process, GO:0030335)
- LOC100469295: involved in, ISS
- F2RL1: involved in, ISS
- CTSH: involved in, ISS
- TGFB1: involved in, ISS

positive regulation of cell population proliferation (biological process, GO:0008284)
- IGF1: involved in, ISS
- TGFB3: involved in, ISS
- TGFB2: involved in, ISS
- TFAP2B: involved in, ISS
- HTR2B: involved in, ISS
- TGFB1: involved in, ISS

positive regulation of chemokine production (biological process, GO:0032722)
- F2RL1: involved in, ISS

positive regulation of chemotaxis (biological process, GO:0050921)
- F2RL1: involved in, ISS
- TGFB1: involved in, ISS

positive regulation of cholesterol efflux (biological process, GO:0010875)
- APOA1 (Apolipoprotein A-I): involved in, ISS

positive regulation of collagen biosynthetic process (biological process, GO:0032967)
- TGFB3: involved in, ISS
- TGFB1: involved in, ISS

positive regulation of cristae formation (biological process, GO:1903852)
- MICU1: involved in, ISS

positive regulation of cytokine production (biological process, GO:0001819)
- PLA2R1: involved in, ISS
- HTR2B: involved in, ISS

positive regulation of cytokine-mediated signaling pathway (biological process, GO:0001961)
- GAS6: involved in, ISS

positive regulation of cytosolic calcium ion concentration (biological process, GO:0007204)
- F2RL1: involved in, ISS

positive regulation of endothelial cell proliferation (biological process, GO:0001938)
- TGFBR1: involved in, ISS
- HTR2B: involved in, ISS

positive regulation of epidermal growth factor receptor signaling pathway (biological process, GO:0045742)
- TGFB1: acts upstream of, ISS

positive regulation of epithelial cell migration (biological process, GO:0010634)
- CTSH: involved in, ISS
- TGFB2: involved in, ISS

positive regulation of epithelial cell proliferation (biological process, GO:0050679)
- MYC: involved in, ISS

positive regulation of epithelial to mesenchymal transition (biological process, GO:0010718)
- TGFB3: involved in, ISS
- TGFB2: involved in, ISS
- TGFB1: involved in, ISS

positive regulation of erythrocyte differentiation (biological process, GO:0045648)
- INHBA: involved in, ISS

positive regulation of extrinsic apoptotic signaling pathway in absence of ligand (biological process, GO:2001241)
- INHBA: involved in, ISS

positive regulation of fibroblast migration (biological process, GO:0010763)
- TGFB1: involved in, ISS

positive regulation of fibroblast proliferation (biological process, GO:0048146)
- MYC: involved in, ISS
- GAS6: involved in, ISS

positive regulation of filopodium assembly (biological process, GO:0051491)
- DPYSL3: involved in, ISS

positive regulation of gene expression (biological process, GO:0010628)
- LOC100469295: involved in, ISS
- TGFBR1: involved in, ISS
- ACTG2: involved in, ISS (has input UniProtKB:E1C3A6)
- HPN: involved in, ISS
- MED1: involved in, ISS
- ACTC1: involved in, ISS (has input UniProtKB:E1C3A6)
- HMGB2: involved in, ISS
- CTSH: involved in, ISS
- ACTA2: involved in, ISS (has input UniProtKB:E1C3A6)
- GAS6: involved in, ISS
- RAMP2: involved in, ISS

positive regulation of glomerular filtration (biological process, GO:0003104)
- GAS6: involved in, ISS

positive regulation of glycogen biosynthetic process (biological process, GO:0045725)
- IGF1: involved in, ISS

positive regulation of granulocyte colony-stimulating factor production (biological process, GO:0071657)
- CD34: involved in, ISS

positive regulation of heart contraction (biological process, GO:0045823)
- TGFB2: involved in, ISS

positive regulation of hepatocyte proliferation (biological process, GO:2000347)
- HPN: involved in, ISS

positive regulation of inflammatory response (biological process, GO:0050729)
- LOC100469295: involved in, ISS
- HYAL2: involved in, ISS

positive regulation of insulin secretion involved in cellular response to glucose stimulus (biological process, GO:0035774)
- RFX6: involved in, ISS

positive regulation of integrin biosynthetic process (biological process, GO:0045726)
- TGFB2: acts upstream of, ISS

positive regulation of interleukin-1 beta production (biological process, GO:0032731)
- LOC100469295: involved in, ISS

positive regulation of interleukin-17 production (biological process, GO:0032740)
- TGFB1: involved in, ISS

positive regulation of interleukin-6 production (biological process, GO:0032755)
- HYAL2: involved in, ISS

positive regulation of interleukin-8 production (biological process, GO:0032757)
- CHI3L1: involved in, ISS
- HYAL2: involved in, ISS

positive regulation of intracellular transport (biological process, GO:0032388)
- MLC1: involved in, ISS

positive regulation of intrinsic apoptotic signaling pathway (biological process, GO:2001244)
- BAX: involved in, ISS

positive regulation of isotype switching to IgA isotypes (biological process, GO:0048298)
- TGFB1: involved in, ISS

positive regulation of keratinocyte differentiation (biological process, GO:0045618)
- MED1: involved in, ISS

positive regulation of macroautophagy (biological process, GO:0016239)
- IL4 (Interleukin-4): involved in, ISS

positive regulation of mitochondrial calcium ion concentration (biological process, GO:0051561)
- MICU1: involved in, ISS

positive regulation of mitochondrial depolarization (biological process, GO:0051901)
- MLLT11: involved in, ISS

positive regulation of monocyte chemotaxis (biological process, GO:0090026)
- AIF1: involved in, ISS

positive regulation of natural killer cell chemotaxis (biological process, GO:2000503)
- LOC100469295: involved in, ISS

positive regulation of natural killer cell differentiation (biological process, GO:0032825)
- GAS6: involved in, ISS

positive regulation of neuron apoptotic process (biological process, GO:0043525)
- LOC100469295: involved in, ISS
- BAX: involved in, ISS
- TGFB2: involved in, ISS
- TFAP2B: involved in, ISS

positive regulation of neuron projection development (biological process, GO:0010976)
- DPYSL3: involved in, ISS

positive regulation of odontogenesis (biological process, GO:0042482)
- CD34: involved in, ISS

positive regulation of peptidyl-tyrosine phosphorylation (biological process, GO:0050731)
- IL15: involved in, ISS

positive regulation of phagocytosis (biological process, GO:0050766)
- APOA1: involved in, ISS
- GAS6: involved in, ISS
- IL15: involved in, ISS

positive regulation of phosphatidylinositol 3-kinase/protein kinase B signal transduction (biological process, GO:0051897)
- F2RL1: involved in, ISS
- TGFB2: involved in, ISS
- GAS6: involved in, ISS
- CHI3L1: involved in, ISS

positive regulation of phosphatidylinositol biosynthetic process (biological process, GO:0010513)
- HTR2B: involved in, ISS

positive regulation of phospholipid efflux (biological process, GO:1902995)
- APOA1: involved in, ISS

positive regulation of phosphorylation (biological process, GO:0042327)
- WEE2: involved in, ISS

positive regulation of plasminogen activation (biological process, GO:0010756)
- HPN: involved in, ISS
- CLEC3B: involved in, ISS

positive regulation of protein export from nucleus (biological process, GO:0046827)
- GAS6: involved in, ISS

positive regulation of protein import into nucleus (biological process, GO:0042307)
- TGFB1: involved in, ISS

positive regulation of protein kinase activity (biological process, GO:0045860)
- GAS6: involved in, ISS (has input UniProtKB:P30530)

positive regulation of protein metabolic process (biological process, GO:0051247)
- TGFB1: involved in, ISS

positive regulation of protein phosphorylation (biological process, GO:0001934)
- GAS6: involved in, ISS
- BRAT1: involved in, ISS

positive regulation of protein secretion (biological process, GO:0050714)
- TGFB2: involved in, ISS

positive regulation of protein-containing complex assembly (biological process, GO:0031334)
- BAX: involved in, ISS
- TGFB1: involved in, ISS

positive regulation of proteolysis (biological process, GO:0045862)
- CAPN3: involved in, ISS

positive regulation of pseudopodium assembly (biological process, GO:0031274)
- F2RL1: involved in, ISS

positive regulation of receptor internalization (biological process, GO:0002092)
- AHI1: involved in, ISS
- MAGI2: involved in, ISS

positive regulation of release of cytochrome c from mitochondria (biological process, GO:0090200)
- MLLT11: involved in, ISS
- BAX: involved in, ISS

positive regulation of renin secretion into blood stream (biological process, GO:1900135)
- F2RL1: involved in, ISS

positive regulation of satellite cell activation involved in skeletal muscle regeneration (biological process, GO:0014718)
- CAPN3: involved in, ISS

positive regulation of smooth muscle cell chemotaxis (biological process, GO:0071673)
- AIF1: involved in, ISS

positive regulation of smooth muscle cell proliferation (biological process, GO:0048661)
- AIF1: involved in, ISS
- SULF1: involved in, ISS

positive regulation of steroid biosynthetic process (biological process, GO:0010893)
- CGA: involved in, ISS

positive regulation of stress fiber assembly (biological process, GO:0051496)
- ARHGEF15: involved in, ISS

positive regulation of stress-activated MAPK cascade (biological process, GO:0032874)
- TGFB2: involved in, ISS

positive regulation of superoxide anion generation (biological process, GO:0032930)
- TGFB1: involved in, ISS

positive regulation of thyroid hormone generation (biological process, GO:2000611)
- HPN: involved in, ISS

positive regulation of timing of catagen (biological process, GO:0051795)
- TGFB2: involved in, ISS

positive regulation of transcription by RNA polymerase II (biological process, GO:0045944)
- INHBA: involved in, ISS
- PPARGC1A: involved in, ISS
- CDK12: involved in, ISS
- MITF (BHLH domain-containing protein): involved in, ISS
- AHI1: involved in, ISS
- MED1: involved in, ISS
- MYC: involved in, ISS
- RFX6: involved in, ISS
- TFE3: involved in, ISS
- SIX1: involved in, ISS
- TFAP2B: involved in, ISS
- TGFB1: involved in, ISS

positive regulation of transcription initiation by RNA polymerase II (biological process, GO:0060261)
- MED1: involved in, ISS

positive regulation of transforming growth factor beta receptor signaling pathway (biological process, GO:0030511)
- FLCN: involved in, ISS

positive regulation of tumor necrosis factor production (biological process, GO:0032760)
- LOC100469295: involved in, ISS

positive regulation of type II interferon production (biological process, GO:0032729)
- F2RL1: involved in, ISS
- FADD: involved in, ISS

positive regulation of ureteric bud formation (biological process, GO:0072107)
- SIX1: involved in, ISS

positive regulation of urine volume (biological process, GO:0035810)
- HAS2: involved in, ISS
- HYAL2: involved in, ISS

positive regulation of vasculogenesis (biological process, GO:2001214)
- CD34: involved in, ISS

post-transcriptional regulation of gene expression (biological process, GO:0010608)
- TDRD7: involved in, ISS

potassium ion transmembrane transport (biological process, GO:0071805)
- KCNK2: involved in, ISS
- HPN: involved in, ISS

progesterone secretion (biological process, GO:0042701)
- INHBA: involved in, ISS

prolactin secretion (biological process, GO:0070459)
- VIP: involved in, ISS

prostaglandin metabolic process (biological process, GO:0006693)
- HPGD: involved in, ISS

proteasome-mediated ubiquitin-dependent protein catabolic process (biological process, GO:0043161)
- KLHL22: involved in, ISS
- USP44: involved in, ISS

protection from non-homologous end joining at telomere (biological process, GO:0031848)
- DCLRE1B: involved in, ISS

protein K48-linked ubiquitination (biological process, GO:0070936)
- RNF146: involved in, ISS
- RNF152: involved in, ISS

protein K63-linked ubiquitination (biological process, GO:0070534)
- RNF152: involved in, ISS

protein N-linked glycosylation (biological process, GO:0006487)
- ENTPD5: acts upstream of positive effect, ISS

protein autoubiquitination (biological process, GO:0051865)
- RNF146: involved in, ISS

protein destabilization (biological process, GO:0031648)
- CTSH: involved in, ISS

protein deubiquitination (biological process, GO:0016579)
- USP44: involved in, ISS

protein folding (biological process, GO:0006457)
- CRTAP: involved in, ISS
- PPIB: involved in, ISS

protein localization to Golgi apparatus (biological process, GO:0034067)
- ARL1: involved in, ISS

protein localization to nucleus (biological process, GO:0034504)
- BRAT1: involved in, ISS

protein localization to plasma membrane (biological process, GO:0072659)
- GAS6: involved in, ISS
- RAMP2: involved in, ISS

protein monoubiquitination (biological process, GO:0006513)
- KLHL22: involved in, ISS
- RNF152: involved in, ISS

protein phosphorylation (biological process, GO:0006468)
- GAS6: involved in, ISS

protein stabilization (biological process, GO:0050821)
- APOA1: involved in, ISS

protein sumoylation (biological process, GO:0016925)
- SUMO1 (Small ubiquitin-related modifier): involved in, ISS

protein transport (biological process, GO:0015031)
- RAMP2: involved in, ISS

protein ubiquitination (biological process, GO:0016567)
- RFWD3: involved in, ISS
- RNF182: involved in, ISS

protein-containing complex assembly (biological process, GO:0065003)
- CAPN3: involved in, ISS

proteoglycan biosynthetic process (biological process, GO:0030166)
- BMPR1B: involved in, ISS
- BMPR2: involved in, ISS

proteolysis (biological process, GO:0006508)
- HPN: involved in, ISS
- CTSH: involved in, ISS
- CAPN3: involved in, ISS

proton transmembrane transport (biological process, GO:1902600)
- ATP6V1B1: involved in, ISS

putrescine metabolic process (biological process, GO:0009445)
- AOC1: involved in, ISS

reactive oxygen species metabolic process (biological process, GO:0072593)
- PLA2R1: involved in, ISS

receptor catabolic process (biological process, GO:0032801)
- TGFB1: involved in, ISS

receptor clustering (biological process, GO:0043113)
- MAGI2: involved in, ISS

receptor internalization (biological process, GO:0031623)
- RAMP2: involved in, ISS

receptor-mediated endocytosis (biological process, GO:0006898)
- PLA2R1: involved in, ISS

receptor-mediated virion attachment to host cell (biological process, GO:0046813)
- GAS6: involved in, ISS in interaction with taxon 10245

regulation of BMP signaling pathway (biological process, GO:0030510)
- TFAP2B: involved in, ISS

regulation of DNA-templated transcription (biological process, GO:0006355)
- SIX1: involved in, ISS

regulation of MAP kinase activity (biological process, GO:0043405)
- CDK12: involved in, ISS

regulation of RNA biosynthetic process (biological process, GO:2001141)
- MED1: involved in, ISS

regulation of TOR signaling (biological process, GO:0032006)
- FLCN: involved in, ISS

regulation of behavior (biological process, GO:0050795)
- LOC100469295: involved in, ISS
- AHI1: involved in, ISS

regulation of blood pressure (biological process, GO:0008217)
- RAMP2: involved in, ISS

regulation of branch elongation involved in ureteric bud branching (biological process, GO:0072095)
- SIX1: involved in, ISS

regulation of brood size (biological process, GO:0060378)
- TEKT3: acts upstream of positive effect, ISS

regulation of canonical NF-kappaB signal transduction (biological process, GO:0043122)
- CAPN3: involved in, ISS

regulation of cell cycle (biological process, GO:0051726)
- FIGNL1: involved in, ISS

regulation of cell differentiation (biological process, GO:0045595)
- TFAP2B: involved in, ISS

regulation of cell population proliferation (biological process, GO:0042127)
- TGFB2: involved in, ISS

regulation of cell shape (biological process, GO:0008360)
- LOC100469295: involved in, ISS
- HPN: involved in, ISS

regulation of cellular hyperosmotic salinity response (biological process, GO:1900069)
- MICU1: involved in, ISS

regulation of cytokinesis (biological process, GO:0032465)
- ZFYVE26: involved in, ISS

regulation of epithelial to mesenchymal transition (biological process, GO:0010717)
- TGFBR1: involved in, ISS

regulation of fertilization (biological process, GO:0080154)
- WEE2: involved in, ISS

regulation of follicle-stimulating hormone secretion (biological process, GO:0046880)
- INHBA: involved in, ISS

regulation of gene expression (biological process, GO:0010468)
- TGFBR1: involved in, ISS

regulation of glomerular filtration (biological process, GO:0003093)
- PTPRO: involved in, ISS

regulation of heart contraction (biological process, GO:0008016)
- TNNT2: involved in, ISS

regulation of insulin secretion (biological process, GO:0050796)
- RFX6: involved in, ISS
- TFAP2B: involved in, ISS

regulation of meiosis I (biological process, GO:0060631)
- WEE2: involved in, ISS

regulation of mitochondrial membrane potential (biological process, GO:0051881)
- BAX: involved in, ISS

regulation of mitotic cell cycle spindle assembly checkpoint (biological process, GO:0090266)
- USP44: involved in, ISS

regulation of neurogenesis (biological process, GO:0050767)
- HMGB2: involved in, ISS

regulation of neuron apoptotic process (biological process, GO:0043523)
- TRIM2: involved in, ISS

regulation of neuron differentiation (biological process, GO:0045664)
- SIX1: involved in, ISS

regulation of pH (biological process, GO:0006885)
- ATP6V1B1: involved in, ISS

regulation of pro-B cell differentiation (biological process, GO:2000973)
- FLCN: involved in, ISS
- FNIP1: involved in, ISS

regulation of sensory perception of pain (biological process, GO:0051930)
- LOC100469295: involved in, ISS
- ACP3: involved in, ISS (part of detection of temperature stimulus involved in sensory perception of pain)

regulation of signaling receptor activity (biological process, GO:0010469)
- CGA: involved in, ISS

regulation of stem cell proliferation (biological process, GO:0072091)
- HMGB2: involved in, ISS

regulation of systemic arterial blood pressure by renin-angiotensin (biological process, GO:0003081)
- ENPEP: involved in, ISS

regulation of telomere maintenance (biological process, GO:0032204)
- MYC: involved in, ISS

regulation of thalamus size (biological process, GO:0090067)
- SLC6A4 (Transporter): involved in, ISS

regulation of transcription by RNA polymerase II (biological process, GO:0006357)
- INHBA: involved in, ISS
- TFAP2B: involved in, ISS

regulation of transforming growth factor beta2 production (biological process, GO:0032909)
- TGFB2: involved in, ISS

release of cytochrome c from mitochondria (biological process, GO:0001836)
- BAX: involved in, ISS

release of matrix enzymes from mitochondria (biological process, GO:0032976)
- BAX: involved in, ISS

release of sequestered calcium ion into cytosol (biological process, GO:0051209)
- HTR2B: involved in, ISS
- PLCG2: involved in, ISS

release of sequestered calcium ion into cytosol by sarcoplasmic reticulum (biological process, GO:0014808)
- LOC100469295: involved in, ISS

removal of superoxide radicals (biological process, GO:0019430)
- MB: involved in, ISS

renal tubular secretion (biological process, GO:0097254)
- SLC22A6: involved in, ISS

renal water absorption (biological process, GO:0070295)
- HAS2: involved in, ISS
- HYAL2: involved in, ISS
